MYO19 (Homo sapiens): relations recorded in MSigDB transcription factor motif sets

MYO19 has its expression controlled by EBF2; ELF2; ELK1; ESR1; GABPA; GABPB2; GATA3; HIF1A; MAX; MAZ; MYC; MYOD1; OR5I1; RFX1; SP1; TCF3.